# solute:monoatomic cation symporter activity

Organism: Escherichia coli K-12
Source: Gene Ontology annotations
Aspect: molecular function
Evidence codes: IBA biological aspect of ancestor; IDA direct assay

Enables the transfer of a solute or solutes from one side of a membrane to the other according to the reaction: solute(out) + cation(out) = solute(in) + cation(in).

Genes annotated directly (2):
- kgtP (alpha-ketoglutarate:H(+) symporter): enables, IDA PMID:1556144; IBA
- proP (osmolyte:H(+) symporter ProP): enables, IBA

Further genes annotated to more specific terms (52):
gabP adeP nupG fucP lplT rutG setC dgoT xylE setA setB satP garP melB uraA pitA galP plaP gltS glcA kup gudP nupC dtpC mngA
dctA gltP mhpT codB dtpA puuP gntU yjbB lacY frwC dtpD gntP trkH yaaJ tdcC trkG putP zntB kdgT lldP frvB nanT fruA cysZ hcaT
sstT dtpB

Identifier: GO:0015294
Parent terms: is a monoatomic cation transmembrane transporter activity; is a symporter activity
Child terms with annotated genes: carbohydrate:monoatomic cation symporter activity (17); amino acid:monoatomic cation symporter activity (7); solute:proton symporter activity (39); monoatomic anion:monoatomic cation symporter activity (4); solute:sodium symporter activity (7); nucleobase:monoatomic cation symporter activity (2); acetate:monoatomic cation symporter activity (1)
